# PRPF39

Organism: Homo sapiens
Source: Harmonizome dataset Pathway Commons Protein-Protein Interactions
Set type: interacting protein
Association: protein-protein associations from low-throughput or high-throughput protein-protein interaction data
Measurement: association by data aggregation

pre-mRNA processing factor 39.  (NCBI Entrez Gene Database, 55015)

Genes (591):
RPS16, HSPA5, CLTCL1, STRBP, IPO5, SEC23A, FAM91A1, HSPA1L, MTHFD1, RCN2, RTCB, TXN, RPL13A, GRB2, PDCD6IP, CSNK2A2, SAFB, ANXA1, RPL6, SFPQ, GYG1, SRPX, SNRNP70, KRT6B, RBM39,
RPTN, GTF2I, RPS9, SERPINB3, PSMA6, SNRPE, SERBP1, FNIP1, PSMB5, CCT3, MAP1A, FLNC, MTAP, FLCN, VIM, PKM, TUBB1, HPRT1, KRT9, AIFM1, PSMC3, SFN, SYNCRIP, HSP90AB1, DSP,
TUBB2A, PRKAR2A, KRT76, RPS17, NUP214, IQCB1, KBTBD6, DSC2, RBM14, PLS3, TRIM41, MCM3, RPL12, U2SURP, ILF3, PEF1, GART, DHX30, HADHA, RPS7, PLOD1, KRT77, DDOST, RPL23A, IGKV1-5,
NEK1, CYP2C8, RPL15, RPS4X, RAB39A, COPB1, PDXK, TEX10, TRIM21, SEC24C, RPLP0, ZNF326, HSP90AA2P, KRT27, S100A11, DOCK7, THOC6, NBR1, NCOA5, RASSF5, ATP1A1, MAP1LC3A, RPS6, TOP1, HNRNPA1,
DDX17, RPL14, DDX21, HNRNPUL2, SEC24B, ILF2, RBM15B, CAD, NUP88, PSMB1, EPPK1, ZCCHC8, ERH, ACTB, NONO, RPL3, AHNAK, HNRNPH2, PPP2R1A, PPP2CA, SEC61A1, G3BP1, SET, AGO3, ANXA4,
PPA1, RPL8, SNRPD1, CALR, AGL, SRSF1, AGO2, MAP1B, S100A9, TAF15, PCBD1, CTSA, KPNA2, ATP5F1B, GSTP1, XRN2, TUBA1C, COPS5, HNRNPK, SDHB, ALYREF, TCP1, DYNC1H1, RAB7A, CSTB,
S100A8, MAP7D1, HSPA4L, LYAR, CDC5L, CRKL, RPL11, RBM3, YLPM1, PRDX6, RBM34, HSPA9, UBE2L3, SSR4, KRT16, LETM2, H1-2, YTHDC2, TRAP1, AGO1, EEF1A1, PGK1, RPS8, CAND1, SLC25A3,
YAE1, EZR, BCKDHA, MYL6, RUVBL1, CLINT1, AMPD1, HSPA6, RPL18A, ALDH9A1, LSM2, HNRNPUL1, SQSTM1, MCM5, EEF1B2, FOXK1, FTSJ3, HNRNPH3, ARF1, IQGAP2, RPL30, RPL36, NRF1, MAP1S, IGF2BP1,
U2AF2, CUL2, GRWD1, EEF2, KRT6C, ATP5MG, POF1B, RPS3, DENND3, RPL5, MRPS22, SPTAN1, FASN, RPL4, SLC25A5, HSPB1, GABARAPL1, SRRM2, KRT14, CPSF6, WDR11, DLAT, SMARCC2, EFTUD2, H1-10,
GYS1, EEF1A2, KRT3, PRMT1, MYBBP1A, RBM12B, EPRS1, ACOX1, GPC6, YWHAB, PCNA, TSEN2, HNRNPU, ATG4A, DNAJC7, PFN2, ECH1, LTV1, DUT, CHTOP, TGM1, HNRNPA2B1, DDX1, GABARAP, APOBEC3B,
PHB1, EWSR1, NUCLEOLIN, NAP1L1, ELAVL1, HSP90B1, CUL5, TIAL1, SERPINB13, EIF4A1, PDIA6, FLNA, IGHG2, NIF3L1, RDX, PHGDH, DHX9, KRT10, HNRNPA3, RPL19, PABPC4, ENO1, PTBP1, HNRNPAB, HSPH1,
SNRPD2, CYP4Z2P, QPCT, RPL31, RBMX, TIA1, EIF5A, GSN, YWHAE, F7, DAP3, PSMB2, RPS20, RPLP2, ALDH2, WDR44, LMNA, NCOA7, CFL1, COXFA4, DHX15, CTPS1, RPL24, BUB3, ACADM,
ATP5PO, DNAJB1, LGMN, HSP90AB2P, VTN, CSNK2A1, RPL38, JUP, RBM22, CALML5, BRIX1, TUBB, SERPINB2, SDHA, OAT, SLC25A6, MYCBP2, HSPD1, RAB1A, CBR3, C18orf32, ANK2, RPS23, POLR2A, NEDD4,
RANBP6, SRSF9, H2AC4, SRSF10, MYH9, ACTA2, NPM1, TF, ZNF638, HNRNPF, KEAP1, RPL7A, DCD, NME1, ALDOC, NSMAF, SRSF5, SPTBN1, NUDT21, PLEC, RBBP4, H2BC13, SRP14, ACTN1, PDIA3,
KRT5, STK3, RPL10L, CIRBP, BAG4, GAPDH, PRKCI, RPL22, VDAC2, NIPSNAP1, RPN1, ATP5F1A, HSP90AA1, TUFM, SRSF3, KRT13, EXOSC2, HDAC5, DDX5, NUP210, MAP4, PIP, ATP5F1C, KRT24, LRRC47,
KRT17, RPS19, IGHM, CKB, NACA, TUBA4A, KHDRBS1, ATG7, PCBP2, CCT4, UBA52, CAT, NFKB1, PPP1CC, MAT2A, STBD1, PRPF6, DARS1, RRP1, DLD, PCBP1, BEND5, CCT8, DOK1, FLG2,
HSD17B4, LGALS3BP, ALB, RBBP6, CCT6A, EIF5A2, CIZ1, HSPA1B, NEK9, KRT2, HADHB, PCMT1, MTHFD1L, SUPT16H, SAFB2, TPR, SSBP1, TNRC6B, KYAT3, DDB1, TRA2A, RCBTB1, PPIA, PRKDC, RUVBL2,
HSD17B10, TAGLN2, FLNB, SERPINB4, GMPS, MRPS11, HNRNPH1, HNRNPM, TUBA3C, CTSD, RSL1D1, C1QBP, NUDT1, EEF1G, RPS14, TMEM160, CLTC, PRDX2, MARS1, RCC2, TMED10, CUL3, HSPE1, H2BC21, PABPC1,
GABARAPL2, MSH6, HACD3, FOXK2, HNRNPA0, MDH2, RPS5, AHCY, SF3B3, PRRC2C, WBP2, YWHAZ, ALDH1B1, MYO1B, CARM1, DNAJC10, RPLP1, SSB, PGAM2, ATG3, SNRPG, PFN1, HNRNPL, KRT6A, RPL21,
GMDS, KLHL12, LDHA, KARS1, TRIM28, SRSF7, DDX20, RPL10A, H4C6, UBC, SRSF2, CLIC1, PWP1, SNRNP200, DSG1, XRCC6, CCT5, KRT75, KRT1, TECR, HNRNPR, HNRNPDL, IQSEC1, SNRPB, PLOD3,
RAB33B, IRS4, RAB15, TBC1D2B, FUS, DGAT2L7P, KRT4, MRPS14, PRPF38B, HSPA7, SNRPC, SRRT, CANX, RPS10, PKP1, SRSF4, S100A16, PRDX3, KRT71, DDX3X, ACTBL2, SLC25A13, RPS13, ALDH3A2, RBMXL2,
RO60, IGF2BP3, STK4, TUBB4B, SNRPD3, PAICS, HNRNPD, GFAP, WDR45B, PPP2R2B, EPDR1, FYCO1, NXF1, DAZAP1, TFG, CCT2, PRDX4, LGALS7B, NIPSNAP2, DNAJA1, SEC24A, SRP9, PRPH, RNPS1, SF3A1,
PURA, PABPN1, RPS24, PDCD6, TARDBP, MATR3, ANXA2, PRPF19, HNRNPCL1, KRT82, SAMHD1, TIMM50, PRDX1, DHX8, RPL27, RPL13, HSPA4, EXOSC9, F8, HSPA8, TENM3, RBM15, RPL18, MIF, ANXA7,
POFUT2, WDR77, ENO2, RPS2, HNRNPC, MCCC2, IMPDH2, CAPZB, CDK4, PRMT5, RPS18, CCT7, ATG4B, KHSRP, MOV10, RASSF1

Link: http://www.ncbi.nlm.nih.gov/gene/55015
